Organism: Mus musculus
Source: MSigDB 2026.2.Mm, GO molecular function

Members (5):
Slc38a1, Slc38a2, Slc38a4, Slc38a7, Slc6a15

Gene list: GOMF_L_ASPARAGINE_SODIUM_SYMPORTER_ACTIVITY
L-asparagine:sodium symporter activity
Exact source: GO:0140901
